Organism: Rattus norvegicus
Source: Alliance of Genome Resources disease annotations
Evidence codes: IEA electronic annotation

Associated genes (3):
- Hbb-b1 (hemoglobin, beta adult major chain): implicated via orthology, IEA based on HBB (Hsa)
- Hbb-bt (hemoglobin, beta adult t chain): implicated via orthology, IEA based on HBB (Hsa)
- Hbbl1 (hemoglobin subunit beta like 1): implicated via orthology, IEA based on HBB (Hsa)

Disease: familial erythrocytosis 6
A primary polycythemia characterized by high oxygen affinity hemoglobin and compensatory polycythemia that has material basis in heterozygous mutation in HBB on chromosome 11p15.4.
Identifier: DOID:0111632
Synonyms: beta-globin type erythrocytosis; beta-globin type polycythemia; ECYT6; erythrocytosis 6
Parent terms: is a primary polycythemia
